GO term: endopeptidase activator activity
Species: Drosophila melanogaster
Database: Gene Ontology annotations
Description: Binds to and increases the activity of an endopeptidase.
Identifier: GO:0061133
Parent terms: is a peptidase activator activity; is a endopeptidase regulator activity
Child terms with annotated genes: cysteine-type endopeptidase activator activity (2)
Aspect: molecular function
Evidence codes: IBA biological aspect of ancestor; IDA direct assay; IMP mutant phenotype; ISS sequence or structural similarity

Genes annotated directly (5):
- pip (pipe): enables, IMP PMID:20605458
- REG (Proteasome regulator gamma): enables, IDA PMID:11027688; IBA
- Rpn13 (Regulatory particle non-ATPase 13): enables, ISS
- srw (shrew): enables, IDA (has input tld; part of positive regulation of BMP signaling pathway) PMID:41791450
- tsg (twisted gastrulation): enables, IDA (part of positive regulation of BMP signaling pathway) PMID:12925593

Further genes annotated to more specific terms (2):
- eIF3m (eukaryotic translation initiation factor 3 subunit m)
- ttm50 (tiny tim 50)
